Organism: Homo sapiens
Source: CellMarker 2.0
Tissue: Lymph node
Condition: Hodgkin Lymphoma

Marker genes (1):
- CD45RO: experiment (PMID 35111387)

Cell type: Memory T cell, Lymph node, Hodgkin Lymphoma
Cell Ontology: CL:0000813
Papers: CD4+ T cells in classical Hodgkin lymphoma express exhaustion associated transcription factors TOX and TOX2: Characterizing CD4+ T cells in Hodgkin lymphoma. Oncoimmunology 2022 (PMID 35111387)
